Set: reproductive system disease
Species: Homo sapiens
Database: Harmonizome dataset DISEASES Text-mining Gene-Disease Association Evidence Scores
Description: A disease of anatomical entity that is located_in reproductive system organs. (Human Disease Ontology, DOID_15)
Set type: disease
Association: gene-disease associations from automated text-mining of biomedical literature
Measurement: association by text-mining

Genes (1647):
GNRH1, SHBG, AR, PRL, AMH, FSHR, KLK3, SRY, SERPINH1, INS, DAZ2, SULT2A1, ANOS1, POMC, DAZ1, PRM1, DAZL, IGF1, LEP, ESR1, GDF9, BMP15, PRM2, ZP3, PGR,
TRH, FOXL2, PROKR2, ACR, KISS1R, HSD3B1, GNRHR, PAEP, HOXA10, IL6, LHCGR, ACP3, NR5A1, HSD17B1P1, CFTR, STAR, FMR1, CD79A, INSL3, ESR2, IL1B, PROK2, TNF, CYP19A1, SRD5A2,
NOBOX, CDY1B, IGFBP1, CXCL8, TNP2, USP26, NR0B1, PDE5A, CDY1, STRA8, FGFR1, CYP21A2, CATSPER1, CRP, ALB, AFP, INHA, USP9Y, ZP2, CD4, HSD17B3, CATSPER2, CSH1, F5, CSH2,
AMFR, ZFY, SYCP3, TNP1, SOD2, HSPA2, AMHR2, RBMY1A1, ZP1, FN1, FIGLA, ALPL, ALPG, SEM1, ALPP, PGF, PTGS2, MTHFR, ZP4, CHD7, IGFBP3, DNTT, FSHB, GHRH, LEPR,
CRH, FGF8, CYP17A1, HSD17B2, TAC3, DDX4, FOXP2, BGLAP, ADAM2, WT1, HSPD1, VEGFA, ARID1A, CAT, GGN, SOHLH1, KISS1, GPX4, TGFB1, NSMF, PLCZ1, HSFY1, HSFY2, GALT, LHB,
DPY19L2, IL1A, CCL2, NPY, TF, GPX5, STS, PRDM9, GPX1, EPPIN, CD3E, TP53, TSPY1, SOX9, AKAP4, INSR, MMP9, CREM, F2, FST, KCNU1, RHCG, GSTM1, HSD17B1, TLR4,
MSH6, PROP1, TSPY3, TSPY10, GHRL, TACR3, SOHLH2, MMP2, DDX3Y, HPR, PTER, TSSK2, TCHH, CASP3, DDX25, PLG, REN, NANOS3, TRPC6, POF1B, HP, CRISP2, HSD17B6, WFDC2, HLA-C,
NOS3, IL1R2, PHGDH, SERPINC1, PTEN, PAPPA, SEPTIN12, DMRT1, SPEF2, UBE2B, MOV10L1, FASLG, CDY2A, GSTT4, PIWIL1, GSTT1, SERPINA6, SPATA16, LHX8, HSD3B2, TAF7L, LDHC, FLT1, ACE, ZFX,
POLG, PCNA, SHOX, KDM6A, SLPI, AHR, KRTAP9-3, CALB2, TEX12, PTH, HS6ST1, DAZ3, DNMT3L, PROS1, IZUMO1, CYP1A1, NGF, GPR3, BAX, FTL, ADRA1D, TIMP1, SPAM1, FTH1, CLGN,
RBMXL2, TXNDC8, NCAM1, LGALS1, SPATA22, F3, OXTR, SLC26A3, SPAG11B, VCL, EZR, APEH, ANXA5, SERPINE1, AGO2, H2BW1, CD68, CALCA, IL10, GTF2A1L, SNRPN, SPO11, STAG3, SP6, NANOS2,
SYCE1, NR3C1, TLR2, LTF, TEX11, IFI30, PPARG, PTGES, SH3BP5, TXNDC2, NANOS1, ICAM1, ODF1, SPEM1, SYCP1, OVGP1, DNAH5, KITLG, MCM8, NPS, NOTCH1, LNPEP, RXFP2, AKR1C1, MSH4,
AURKC, GSTA1, ACRV1, PRLR, HOXA11, AKAP3, GSTA3, GSTA2, GSTA4, PTGER4, PROK1, HFE, BBS1, KRT7, GH1, KLHL27, AKT1, DEFB126, CSN1S1, KCNJ1, GJA1, DHH, CXCL1, H1-7, NR2F2,
AMELY, SRPX2, FGF9, BRCA2, GNRH2, SEMG1, KLHL10, CYP11B1, AKR1C3, GPER1, ADRA1A, SPAG9, SLC9C1, FLNA, HSPA4, GDF6, AQP9, TSKS, IGF2, CYCS, ZMYND15, SST, NXF2B, NXF2, CYP2B6,
FGF2, OR10T2, TSPO, DCAF17, BRCA1, FOXP3, CD9, CPVL, SGO2, TPO, EIF1AY, PLAU, ACTB, TSSK6, CLDN11, UNK, SPAG5, IFNA2, OR4F29, MMP1, CXCL5, NLRP5, KRT18, CDH1, IL2,
WNT7A, MIF, CSTF2T, UTY, SOX8, TIMP2, TPST2, PGRMC2, ZFP36L2, PGAM4, MPO, SLC12A1, HSPE1, IGFBP2, ADAMTS19, LRWD1, IHH, GAPDH, MSMB, AVP, DNAI1, SOX3, STRADA, SRD5A1, BIRC5,
MNX1, LY96, HNF1B, GDNF, ARHGAP33, GAPDHS, PIWIL2, HRAS, ACTG1, OR1D2, SPAG11A, DECR1, MMP3, BBS4, CD34, BBS7, HOOK1, DNAH9, SPAG16, TEKT2, DNAAF11, TERT, SMAD2, BMP4, GAN,
TLR1, DICER1, VWF, JUN, POR, ELANE, C3, PAX8, OCLN, ITGA2, HOXA13, ANGPT2, ADGRG2, GRB2, CNOT7, STRC, STRCP1, PIWIL4, ETV5, TNFRSF1A, FOS, PIP, KDR, DNALI1, SPAG17,
HESX1, AIRE, CLCNKB, MEIG1, GOT2, SYCE2, TGIF2LY, SIRPA, BSND, LYZ, OTUD4, FOXO3, TCP11, LIPE, PZP, GLS2, LHX3, NANOG, NME8, CDKN2A, UBB, DIAPH2, ADCY2, TGIF2LX, GOT1,
MGAM, CYP11A1, RNF216, TUBA3C, GREB1, SPP1, GFRA1, AMELX, OTUD4P1, TG, CYP1B1, DACH2, VEZT, OAZ3, POU5F1B, DSPP, AHRR, PEPD, VDR, DMXL2, TNFRSF1B, HBA2, FGF1, SLC29A3, IGF2R,
SPATA12, TRIM61, MEI1, PCSK1, DRC9, GGT1, NR5A2, RETN, CD44, IL1RN, MSH5, EMX2, TAF4B, TBPL2, ATP5ME, SPATA33, AK8, TSSK1B, PER1, IZUMO2, OOSP1, RNF187, ITGA6, MTOR, PAX2,
ERBB2, PCSK4, CIRBP, PSG2, PRAMEF6, AQP1, CTDP1, NHLH2, HLA-G, ANXA2, CCNA1, LAP3, TEX101, PRKY, DNAI2, MAPK3, SPATA7, HSD11B1, LARS1, HBA1, SYCP2, RAB14, TPST1, GSTP1, GALNTL5,
CDADC1, APOB, PAIP2B, OTULINL, VCX3A, PGAP1, NCOA2, MIB2, KL, IL1R1, CXCL10, KATNAL1, PUM2, ATP2B4, CASP9, KHDRBS1, MMP7, DNAAF1, CNTROB, GOPC, IL11, SPAG6, ANGPT1, SIRPG, PLA2G1B,
GUSB, SOX2, WDR20, STAT3, CD69, BBS2, APOA1, OR8U3, MIF4GD, CATSPER4, DPY19L3, CEP85, PROX2, NAMPT, CP, AQP8, MPIG6B, CCN2, HSD11B2, UBC, CFD, PIK3CA, FLRT3, HBEGF, KLK2,
TTC8, UQCRC2, PSMC3IP, GATA6, HJV, CHDH, OR10K1, COL18A1, SPATA25, CTNNB1, TES, GYPC, ATM, MAPT, AHSG, PPIG, DBT, POU5F1, RBMXL1, BDNF, SCARB1, UTF1, BBS12, PRND, BBS10,
TJP1, CCL3, SPAG8, CASK, PON1, WDFY2, MLN, TRPC3, OR10K2, SPRY4, RPS4Y2, RNFT1, POTED, POTEB, WBP2NL, GTSF1L, SPACA4, DNAAF3, GARIN1B, GSG1, MIR3118-1, TEX13B, TMEM225, RSPH4A, SERPINA7,
FOXO1, PICK1, ADAMTS16, CXCL12, PYY, BMPR1B, AASS, STPG2, PRSS55, TMPRSS12, ARSH, OR2W3, FTHL17, PPP2R1A, STRA6, PRKX, SEMG2, GFER, SERPINA5, MCAM, RB1, NRIP1, CDH2, GSR, NDN,
SYNE2, UBE2H, TAC1, SELENOS, MLH1, BSG, F8, UBE2A, GC, AZGP1, PTGES3, IL1RAP, UBA52, RBMX, GTSF1, TTR, MAPK14, PHB2, PGRMC1, CD163, TMOD3, ALDH1A2, FGFR2, DNAH11, TFPI2,
GDF3, ESX1, ARSL, AQP3, OR6B2, PLAT, LPCAT4, RFPL4A, MXRA7, HSD17B4, DCAF12L1, H1-8, FER1L6, TMEM95, H2AC20, H2AC18, H2AC19, SPATA4, MMP8, RAB3GAP1, HLA-A, DNAH14, DNAH12, CSNK2A2, VCX2,
VIP, PARK7, F7, FKBP4, RPS27A, GAL, IRS2, HLA-B, NRAS, CREB1, AGT, ESPL1, IL4, APPL1, F2RL1, KLF9, SMAD4, XPNPEP2, ZNRF4, TEX15, CCN1, ADM, CSF1R, EXTL3, H6PD,
KRT20, TSPYL1, NPFFR1, UCN, RXFP1, CPE, IFNG, PGK1, CCNB1, RNASE10, SLC10A7, RSPO1, SOX5, SEMA6B, TNFRSF11B, NECTIN2, EBAG9, ALMS1, MUC1, TLR6, TYSND1, SPTB, ADCY10, MKI67, PEX10,
YBX2, CD46, ODAD2, H4C3, H4C2, H4C1, H4C6, H4C5, H4C4, H4C12, H4C11, H4C9, H4C8, THY1, H4C15, RAB3GAP2, IL18, MN1, SLC25A31, H4C14, SPA17, ACSBG1, H4C13, H4C16, BOLL,
PSG9, VCX3B, MAMLD1, PARD6B, SMC1B, MGP, AMER1, HPGDS, CDKN1C, RIMBP3, PIDD1, SMAD5, H3-3B, H3-3A, DCN, NAA50, CATSPER3, DENND1A, PDIA3, APOH, PEG3, PTGER3, LIG3, CCDC73, TCP11L1,
DEPDC7, CD86, CSF1, KRAS, TEKT4, EHF, OR10R2, MLH3, CETN1, PPP1CC, AGRP, FUT4, IKZF3, EDN1, NPPA, PSG8, COG2, DUSP2, GLB1, GAS6, ENO4, AREG, DKKL1, CLDN4, NR6A1,
CAMP, H3-7, TGFBR3, CLDN3, FBXO5, PHF6, NR3C2, TSNAX, BMP2, QSER1, NDUFB9, CFAP161, PPARA, TGFB2, SERPINF2, PRRC2A, ALLC, CCL14, FAAH, SPATA3, DNAH8, DCPS, INHBA, CBARP, PRMT6,
DNAL1, TH, DMC1, RSPH1, UMODL1, DYNC1H1, MTM1, THBS1, H2AX, MTRR, CRISP1, FUT2, TGFB3, STUB1, CRHR2, BRDT, DNMT3B, SULT1E1, EGFR, GCG, HORMAD1, CARD17P, DCXR, CEP131, CSF2,
GJB6, CASP8, ZPBP, SLC10A6, TUBA3D, KCND1, DAZAP1, SEMA3A, HMGA2, CCR5, PRSS37, TM9SF2, TNC, TEX13A, PLAGL1, SRC, TXNL4B, YES1, FSTL3, BBS5, GHR, ABO, SNRPD1, PRSS21, NSUN7,
BRD2, DUSP6, SMAD3, IFNA1, FOLH1, CRABP2, VCAM1, CMTM2, PNP, SNRNP70, MC4R, IRS1, MET, BMP8A, PI3, NUDCD2, DEFB106A, DDX46, CAPN11, BRSK1, TLR5, GCM1, BCL2L1, LHX1, RACGAP1,
DDX19B, TMEM245, SLC26A8, SMCP, HGF, FOSL2, DEFB134, CALD1, DPPA2, SETDB1, FKBP6, S100A8, TXN, ATAD3A, CCR1, CA2, GPR83, UBR2, CCT4, LIF, HIF1A, SLC2A1, IMMP2L, PARP1, GREM1,
LYVE1, EGR1, CNTN5, TMEM270, TAF5, CSTF3, CRHR1, HBB, LGR4, CBS, VEGFC, ACHE, PRF1, TBX4, ITGB5, HPSE, CD80, EGR4, LDHA, SFRP4, P2RX1, TCEAL4, CXCR1, ZFP91, SMAD9,
AFM, FLAD1, NDUFS7, SAA1, ITGB3, CLEC2A, CENPV, SPAG1, CLPP, PGC, CCND1, SERBP1, DMRT2, SHH, PTGER2, FSCB, TFR2, DUSP29, FGF4, TRIM37, HSP90AA1, OR10J5, OR3A2, HPGD, BUB1B,
TNFRSF4, WIPF3, TEKT5, FBN3, TDRD5, RXFP4, FYTTD1, COL1A2, CCND2, GBA2, AKR1C2, PDIK1L, PRKAA1, CCDC39, TDRD1, HBD, CCIN, ITGA5, MAD2L2, HDAC2, PDE3A, DLK1, BMAL1, RAD51, PSMC3,
GET4, GNAS, STX5, NFKB1, CGNL1, CPEB1, NXF5, DNAAF5, RGS22, PRDX6, LPA, HDAC1, IRF2BPL, MDK, NMRK2, ZNF253, ANG, GP2, AMACR, LMNA, IRS4, CLDN10, SLC5A7, OR2T33, ROPN1L,
USP9X, PSG1, UTP14A, GATA4, DRAM2, TPH1, CNR1, MAP9, ATP2B1, CLOCK, HSF2, CREBBP, SELE, LCK, GPC3, FEZF1, MIR15B, LBX2, TAGLN, IPO13, NFKBIA, CYP26B1, TRPV1, POLG2, EIF4ENIF1,
TRIM40, LSM12, CSNK2B, MKKS, IFT122, APOLD1, IL17RD, SPOCK2, MND1, HAMP, BMP2K, SPTA1, FLNB, EDA, VCX, BCR, MRC1, ZNF274, MUC16, RXFP3, SELL, ENO2, FABP5, HLA-DRB1, C2CD4B,
CAPZA3, HHLA1, WHR1, FGF17, EDDM3B, SPMAP2, ATP2B2, NLGN4X, PTN, GPR12, PSAT1, BTC, NOS2, STRBP, INPP5B, ECI1, B2M, CTSC, KAT2A, VCAN, TBC1D20, CYP2E1, MLANA, FANK1, PAIP1,
MTHFD1, CNBP, TDRD9, CD52, PKD1, BNC2, DNMT1, BAK1, KLF4, LMTK2, OR5K2, VDAC2, NAPEPLD, NTF4, COX5A, HNRNPK, MMP14, FLT4, CAPN10, GOLGA8G, GOLGA8F, GOLGA8EP, SP8, CALR3, SYP,
ENO1, ZAN, MAN2A2, LSM6, TLR9, AMBP, SPATA17, S100A12, DMPK, DND1, DHX9, S100A9, NIPA2, DMRT3, SPACA3, CYP11B2, PANK2, NDP, TTLL1, NECTIN1, DNMT3A, CLDN5, SPATA1, PTPRC, NAT2,
EBF2, RHOXF2, SELENOH, KDM5D, SGPP2, CD59, TTLL5, TNFRSF14, PCDH17, PIK3CG, CAMK4, CLDN8, DLX5, SDF4, CADM1, CXCL9, EREG, UBAP2L, SPHKAP, NME2, APOD, BMP8B, MFF, G6PD, CXXC5,
FGFR3, CA1, SEBOX, TSGA10, SLC22A23, PDGFB, CDC25A, SAFB, S100A13, FLOT1, HMGB1, RPS4Y1, TRO, PTGDS, OTX2, CHRFAM7A, CDC26, ASTL, EFCAB6, STARD4, EIF2AK3, TIRAP, CDK4, MRPL1, CUL9,
ADIPOR1, SP9, DDX47, PLCB1, PRDX1, NME1-NME2, TWNK, PHB1, FOXO4, ARNT, PEBP1, THOP1, RNASEH2A, TDRD3, OR6C2, IL2RA, SGK1, ACP1, HELQ, CDH5, WHAMMP3, KCNK5, DEFB4A, MEN1, PYGO2,
STK11, DHRS9, MAPK1, ZBTB16, LIFR, CD55, MYL7, FCRL3, IDO1, TSSK4, TMTC1, HMOX1, ANGPTL1, MMP27, DEFB104A, PABPC5, CDKN1B, HAS2, LRP5, NLRP14, PTGES2, GPANK1, SOCS3, HECW2, CDX2,
ZBTB7C, DEFA5, HSD17B13, MED1, KIT, NASP, PEG10, ERBB4, CITED1, PTH1R, PKHD1, VRK1, MIRLET7D, BSCL2, PSMG3, PID1, KATNB1, FGF23, ITGB1, XG, SLC43A2, MT-ATP8, CFB, C8G, TNNT1,
PLEK2, CTSA, HRK, RRS1, NPTXR, BLK, ATAD2, GIN1, HES2, SMTN, DEFB104B, POLI, RENBP, SCARA5, MAPK10, DEFB103A, DRAM1, GGCT, SERPINA9, GP5, LAX1, DEFB103B, SDC1, MCM7, HSFX2,
HSFX1, FGR, SLC16A4, GRHL1, TRPC4AP, DRC4, GZMK, GP6, SYN3, THEM4, EHD4, AKTIP, SPARC, CECR2, SET, BBS9, HSDL1, ALAS1, DLST, MYRF, BZW1, KLK15, BRWD3, INSL4, SULT1B1,
ENTREP3, CD83, ZDHHC15, PDCD11, PRAMEF12, DYNC1I2, WASHC4, BCS1L, DIS3L2, NEXMIF, LXN, FUCA2, TRIM36, CNTN3, ZMPSTE24, IGSF3, AQP11, SLC12A3, GBGT1, DEFA1B, DEFA1, ZNF711, ACTA2, MCM3, MVD,
CGRRF1, CCT5, GGPS1, PXDN, CNN1, CD209, URI1, PKIB, NDUFA12, RPL6, LARGE2, TEF, MRAP, PPARGC1B, KAT7, DAP, NXF3, FGF10, TUBD1, ARRB1, PRM3, GML, FRRS1L, TYMP, HSP90AB1,
COL5A2, MCM2, PDLIM2, THBD, PIWIL3, ACSM2A, PLOD1, DCAF6, SPIN1, HRH1, TFPI, POLB, HARS1, TOP2A, PHF1, HSD17B7, MAGEE1, EPN3, NNT, KIF1C, NXN, GIMAP6, MTMR14, NCOA1, ALG8,
SLK, HGS, DDHD2, PROZ, SEPTIN3, CA3, ARHGEF2, FARSA, SLC67A1, PTBP3, ALG12, REV1, PSTPIP2, MAEL, NMB, CDC42BPA, GBE1, CCNE1, RIPK2, FUCA1, FNDC1, PAF1, KIF21B, KAT8, LRP4,
ECEL1, SBF1, THADA, GPHRB, GPHRA, YME1L1, TBPL1, CDH18, ITM2A, TSHZ1, SHOC2, XPNPEP3, NOS1, CAB39, IRAK2, FOXRED1, FPGS, MAGT1, CLSTN2, CFAP74, WNT10A, RNF10, HOXA5, INHBB, DEFB1,
PRKACB, DLX3, UGT2B28, KCTD11, POLR2G, BGN, HM13, CAPNS1, ARRB2, EIF2B3, UBQLN3, CSPG5, LBP, SZRD1, IFI44L, IL12A, SLC16A3, UBR5, DHDH, RAB3D, VARS1, UCHL5, BIN2, MSI2, SLC25A5,
NPPC, DEFB129, STAT2, MBP, RHOC, SCGB1A1, DGKB, MIXL1, CLEC3B, GART, TOX2, PROM2, CR2, NPHS1, TSEN54, SRCIN1, TSBP1, S100A14, GNPTG, AGER, SUCLG2, CYTL1, DACT3, GDF15, LPAR4,
CKMT1A, GPLD1, MYO1E, C1GALT1, SFTPC, RNF112, EDN2, HSPB7, H1-5, KLK8, CRHBP, EFNB2, AVEN, BCAS3, GRAP2, QTMAN, SIGIRR, TEX14, CUTA, GALK1, KIF18A, ART3, ACTA1, DUSP9, ADGRV1,
FKBPL, HPCAL1, CYBB, RPSA, DIS3, CKMT1B, CD300A, HNRNPH1, HORMAD2, ABCA5, PTGIS, MATN1, NOSTRIN, PAPSS2, SNORA29, TMEM216, CXCL13, KIF22, SHF, CHRNG, NUDT10, MRPS22, BICC1, ABI3, NTN4,
OSCP1, CCL8, CES5A, CARD8, STAB2, PABPC4, MYO5B, HSF4, FAM111A, PSMA3, SNRPE, OSR2, RABL2A, RABL2B, CLK3, B4GALT5, HDAC11, EFL1, HLX, G6PC1, IGLL5, ADD2, CRTAP, SLAMF7, OLA1,
SPINK2, MAPK6, HTRA2, ATAD3C, RBM43, TMPO, PRLH, P3H1, SETD1A, FLCN, AKR1D1, CTRL, TBX3, AGPAT2, PARP2, KCNJ12, MAPDA, ZNF135, DEFB106B, TEKT1, TSC22D3, RBM15, DDX53, NOVA2, SORBS1,
SCUBE1, SLC25A6, WRN, CYP3A7, HEXD, EFNA1, NEB, TMEM70, XAGE2, DNAH1, TLN2, KCNK17, XKR6, MYD88, SLC38A1, NUPR1, NDUFS1, TNFRSF13C, SERPINB2, COPB2, RARRES1, SLC13A3
